CTD Gene-Disease Associations
Organism: Homo sapiens
Source: Harmonizome
Disease-gene interactions from manually curated literature

Epilepsy, Partial, with Variable Foci: DEPDC5
Epilepsy, Progressive Myoclonic, 1b: PRICKLE1
Aging, Premature: APP, WRN, KL
Dermatitis, Atopic, 1: ATOD3, ATOD1, ATOD6, ATOD5, FLG
Athabaskan brainstem dysgenesis: HOXA1
POLYMICROGYRIA, SYMMETRIC OR ASYMMETRIC: TUBB2B
Penile Induration: TGFB1
Chromosome Xp11.3 Deletion Syndrome: RP2, DELXP11.3
Optic Atrophy 7: TMEM126A
Supranuclear Palsy, Progressive, 3: PSNP3
Parkinson Disease 16: PARK16
Corneal Dystrophy, Fleck: PIKFYVE
Dermatitis, Atopic, 3: ATOD3
ANTLEY-BIXLER SYNDROME WITH GENITAL ANOMALIES AND DISORDERED STEROIDOGENESIS: POR
MUSCULAR DYSTROPHY-DYSTROGLYCANOPATHY (LIMB-GIRDLE), TYPE C, 1: POMT1
Capillary Malformation-Arteriovenous Malformation: RASA1, STAMBP
Snowflake vitreoretinal degeneration: KCNJ13
Corneal Dystrophy, Posterior Polymorphous, 3: ZEB1
Muscular Dystrophy, Limb-Girdle, Type 2G: TCAP
Cardiomyopathy, Dilated, 1EE: MYH6
Major Affective Disorder 4: MAFD4
Intestinal Obstruction: SLC6A14, SLC26A9, SLC9A3
Corneal dystrophy, Thiel-Behnke type: CDB2, TGFBI
MUSCULAR DYSTROPHY-DYSTROGLYCANOPATHY (LIMB-GIRDLE), TYPE C, 4: FKTN
Apparent mineralocorticoid excess: HSD11B2, PRKAR1A
  Apparent mineralocorticoid excess (AME) is a rare form of pseudohyperaldosteronism characterized by very early-onset and severe hypertension, associated with low renin levels and hypoaldosteronism. (Orphanet Rare Disease Ontology, Orphanet_320)
Rh-Null, Regulator Type: RHAG
Glycosuria, Renal: GLYS1, SLC5A2, HAVCR1
Cone-Rod Dystrophy 3: ABCA4
Alcoholic Intoxication: PER2
STAPES ANKYLOSIS WITH BROAD THUMB AND TOES: NOG
